Transcription factor: VEZF1 (vascular endothelial zinc finger 1)
Species: Homo sapiens
Database: ChEA3 tissue library, breast
Content: genes co-expressed with the factor in samples of this tissue

Co-expressed genes (300):
DHX40, MED13, LRRC37A16P, TLK2, MTMR4, ZMYND11, SP1, COIL, STRBP, INTS2, TAF9B, UBE4A, ZBTB26, CCDC117, HIPK1, MAP4K3, SLC9A2, SPOPL, HELZ, PKP4, TOP2B, B3GALNT1, SMG8, DCAF7, CLTC,
MIER3, PTBP3, SP3, ARID2, DICER1, SCRN1, GNA13, AP1G1, APPBP2, SUCO, USP32, ATG2B, ACBD5, MED13L, SIX4, MYO5C, SKA2, PPP6R3, CBX1, RPS6KB1, TRIM37, HEATR6, NET1, ZNF12, EIF4B,
PDIK1L, MKS1, ARHGAP35, ANKRD18EP, CAND1, GLCCI1, ZNF510, PPM1D, PRKAR1A, RABGAP1, KLHL12, ARFGEF2, UGDH, GREB1, RAB22A, MBTD1, GAPVD1, KDM5B, SNX4, DIDO1, PRPS1P2, FOXA1, SYTL5, CHD6, WAPL,
SIN3A, TMED8, MAP3K1, GRHL2, NCOA3, STAM2, ZFP1, NSF, AGGF1, DCP2, ZC3H11A, MON2, GTF2A1, ZBTB6, ATXN7, ERCC6L2, SLC39A9, FAM120AOS, STYX, XPOT, TRIQK, EXOC6, PAPOLA, SCAF8, PPM1A,
GFRA1, TOPBP1, NMD3, ZNF572, SMIM14, FBXO34, RBAK, ZFP62, BRIP1, OXR1, SPTSSB, HLTF, NRIP1, CRNKL1, NRCAM, ATXN7L3B, GPD1L, CBX5, HACD3, TDRKH, MPP7, HECTD1, CREB1, CTCF, SLC25A24,
ASB7, DPY19L4, MAP3K2, FBXW11, MYEF2, CUEDC1, CCNT1, NELFCD, DDX42, ERI2, CHD8, PCDHGB1, MSI2, PPP1R2, NUP160, CDKN1B, ANKIB1, ZNF138, CCDC47, SYNJ2BP, KDM3B, PRELID3B, ZBTB41, GLE1, PLS1,
CERS2, KIAA0232, PHF3, TSTD2, ZBED6, PPM1H, LMBR1, TBC1D5, CREBZF, FMN1, DYNLL2, ZNF217, FTSJ3, ZNF24, SLC25A36, ISOC1, PLEKHF2, ALMS1, SIKE1, ZFP90, DSCAM, TBK1, THUMPD3, MREG, PPP1R15B,
VPS45, SENP1, TAF7, VIPAS39, SLF2, TUBD1, MBOAT1, SRSF1, TANC2, RHOBTB3, EAF1, PPP6C, NOL11, CIPC, CDV3, BAG5, MBTPS1, ZDHHC20, RBM12B, DNAJC13, FRS2, GID8, FNIP1, TCFL5, NRAS,
RALGAPA1, DMXL2, NSUN7, DIP2C, RNF13, DDX6, ZNF507, AFTPH, CDYL2, ADAMTS19, PUM2, PRR11, NECAB1, TTC39A, COX11, ATMIN, CEP350, ZNF148, STAG1, SCYL2, CXXC5, CCDC170, ZNF664, ZSWIM5, NCAM2,
SBNO1, CSDE1, MATR3, PSMD6, ALDH5A1, RC3H2, STAU1, ZMYM2, CPNE3, ATF2, ACAP2, SLC7A2, GOLPH3L, BOD1, VSIG10, LATS1, GPR160, PANK3, EMP2, CKAP5, SMARCD2, USP3, RAB5A, ATP9A, ZNF627,
SOCS4, VAPB, PPM1E, ZNF184, RAD17, NEMP1, PCMTD2, RBM27, RP11-146B14.1, LARP4, STX17, RACGAP1, BCLAF1, KMT5B, CTPS2, SUPT4H1, XBP1, SLC44A1, UGCG, SUDS3, ARL6IP1, BLTP3B, RP11-73B2.6, BBS10, NUCKS1,
SEL1L, GOLGA1, CCP110, HNRNPH2, HMGN1, PCDHA11, GTF3C4, BPTF, RBM12, IREB2, DPP8, YTHDF1, PDS5A, SPICE1, SYT10, FANCM, SETDB1, SF3B3, NSD1, CPSF6, LYPD6, TMED10, ERBB3, UBR5, ADNP
